Set: ganglion (part 1 of 2)
Species: Homo sapiens
Database: Harmonizome dataset TISSUES Text-mining Tissue Protein Expression Evidence Scores
Description: A group of nerve cell bodies located outside the central nervous system. The term is occasionally applied to certain nuclear groups within the brain or spinal cord, such as the basal ganglia. (BRENDA Tissue and Enzyme Source Ontology, BTO_0000497)
Set type: tissue
Association: protein-tissue associations from automated text-mining of biomedical literature
Measurement: association by text-mining

Genes (3727):
TH, FOS, DRD2, TAC1, CHAT, NGF, BDNF, PDYN, ACHE, PENK, GDNF, NPS, NPY, HTT, CALCA, TRPV1, NTS, SLC18A2, CALB1, CRH, MAOB, DDC, PVALB, OPRM1, SLC6A4,
GAD2, SST, HTR1A, CNR1, MEA1, CCK, PPP1R1B, CALB2, GAL, GRM5, CHRNA4, NTF3, COMT, MAOA, GRIA1, GYPE, DBH, DAD1, RBFOX3, CREB1, GFAP, GRIN2B, SYP, ADCY2, GRM1,
FOSB, GAD1, POMC, VIP, ADORA2A, PORCN, BCHE, TPH1, TACR1, NRTN, CRHR1, P2RX3, CNTF, DRD3, CASP3, SOD2, PDE10A, LRRK2, GRM2, TRPA1, NTF4, ENO2, HTR3A, GRIN2A, SLC17A6,
JUN, SLC6A3, PNOC, GCH1, OPN4, CALM1, CALM2, CALM3, SLC18A3, MAPT, SLC6A2, TRH, GABBR1, DRD1, SNCA, NGFR, SLC17A7, DECR1, MAP2, CA4, PANK2, PITX3, GRIA4, FGF2, DCX,
VIM, NES, MARCHF7, PSENEN, TRPM8, SMUG1, IGKV1-17, SCN10A, CORT, NR3C1, GRIK1, HOMER1, GCDH, OXTR, CAT, SLC1A2, CDK5, GPX1, ESR1, P2RX2, GAP43, PNMT, SEMA3A, GPX4, GPX5,
POU4F1, HCRT, ADCYAP1, DRD4, ADORA1, ACE, KNG1, GDF5, SYN1, SLC17A8, HTR2C, FAAH, AIF1, CAMK2G, SDF4, ATF3, AKT1, DNTT, OPRL1, SCN8A, MME, RET, UCN, GRM4, GLUL,
ABAT, INS, GLB1, POU4F2, BAX, CCKBR, AVP, IL1B, PINK1, IFT122, FTL, AR, FTH1, NOL3, HSPA4, GRP, BCS1L, CCKAR, ISL1, SLC1A3, EGR1, MGAM, DNAH8, TECTA, EIF2AK3,
ESR2, SNCB, GRM7, ARC, TRPV2, OXT, EDA, ARTN, PTK7, DLST, SCG2, TSPO, NCAM1, NDUFB11, PRKN, SCN3A, GNRH1, GRIA2, NRG1, RASD2, TNF, GPR88, HTR1F, CARTPT, ASIC1,
ASIC3, SNCAIP, RGS4, AMER1, MAPK8, RPIA, NEFH, HRH3, TACR3, SLC6A1, RGS9, CRHR2, TPH2, MAG, ATP13A2, MBP, NPR1, GUCY2C, ATXN3, PARK7, PPY, PRL, GSX2, RCVRN, IGF1,
APOE, MECP2, ALB, GRIN2D, KCNQ2, HCN1, ADRA2C, SNCG, GPHN, MC4R, KCNN3, FOXP2, ADCY5, EDNRB, MAP1B, CPE, PTPRD, GRIN2C, MAPK3, PAX6, THY1, NEFM, CA13, APP, RGS2,
CNOT2, NR4A2, GNA15, SCN9A, THAP1, SOX10, VPS13A, MAP4, GNA11, PPP1R9B, SPATS2L, EIF4G2, RELN, UCN3, NOTCH1, NPSR1, DNM2, TAP1, CLOCK, NEUROD1, HMOX1, PER2, TRPV4, TACR2, LHX6,
FGF1, PTGS2, NEFL, SHH, GJD2, KCNA2, CACNA1B, NKX2-1, CA1, OPRK1, TRIM37, KCNK18, TOR1A, GALR2, PTPN12, P2RX1, GSR, LEP, RGS7BP, KCNK4, PSPN, CAMK2B, TMTC1, ATOH7, SLC11A2,
IL6, GLS2, PYY, GFRA1, PSEN1, PTPN11, ANKK1, GHRL, TRPC7, RHO, DHX9, GALR1, FMR1, LSAMP, EDN3, HCN4, STMN2, TAAR1, NTSR1, LHB, AQP4, RNASEH2A, ASCL1, ADRA2A, TUBA1A,
ADCY8, PRNP, CDNF, SLC32A1, HCN2, HSD11B2, STRN, GLS, ADCY1, TARDBP, CHGA, HDAC9, SSTR1, ELAVL3, ADCY7, HOMER2, SGCE, GRIN1, NEUROG1, RPS6KA5, KCNA4, GPC3, NOS3, JAG2, NRP1,
CP, SSTR2, KCNA1, RTN4R, HDC, PDE1B, MNX1, SYT1, ADCY3, BCL2L1, PREP, CHRM2, FSCN1, GRM8, HAND2, FYN, LMX1B, SLITRK5, PNKD, KCNC1, HRH1, MMD, SCGN, GPR37, ARRB2,
RTN4, ADA, NOS1, GRIA3, SLC1A1, ARPP21, NRGN, DLG4, NRCAM, EN1, NPBWR1, CDC5L, RLN3, CHRM1, TP53, CDH4, FN1, H3-7, GNB5, RXFP3, MTOR, PANK1, LAP3, LMX1A, H3-3B,
H3-3A, CDH8, TMEM245, AVPR1A, ITGA2, VSX2, NR3C2, CBS, GSTA4, EDN1, PLA2G1B, ALPP, ADCY4, PTPN5, PLAT, TBR1, CS, EPHB3, SCN11A, CNTN2, ACTB, TRPV3, ACTG1, RGS7, IARS1,
TF, NF1, ALPG, ALPL, TFRC, BCL2, ANK1, NUMB, PTN, OLIG2, ADCY6, CASP8, ADCY9, HTR1B, KMO, GSTA2, KCNK9, ACP3, B3GAT1, PTH2, LEPR, GSTA1, GSTA3, TRPC3, PTPN3,
ERBB4, CHRM4, AIFM1, ARPP19, CDH2, KCNK10, SV2A, PTEN, EPHB1, GAMT, P2RX4, P2RX7, DLL1, NT5E, DLGAP3, AADAT, PARP1, NGB, GRIK4, DST, RAMP1, CACNA1H, MAPK14, CASP9, GAST,
DES, SRC, CPLX1, FOXP1, L1CAM, NEUROG2, NPW, SRR, PDE4A, ADRA2B, CNGA3, BSN, TAF1, KCNMA1, EMX1, EPHA4, NSF, KLK15, GCG, C19orf12, UBE2K, S100B, GSK3B, TGFB1, RGS3,
PTH2R, SUCLG2, CASP6, CALY, ASIC2, GAPDH, CAST, PHOX2A, PCDH17, PPP4C, PPARG, HNMT, MMP9, SLC29A1, MRGPRX1, PCDH9, APOD, HTR3B, DPYSL2, POLG, NPPA, RASGRF1, HCN3, POU4F3, ARRB1,
TYR, STX1A, GNAQ, PTS, GRK6, ADCY10, KCNJ10, TRPC5, PHF1, CAMK2A, FGF20, CTSD, NPAS2, NTN1, SACS, CHGB, PTPA, NCS1, FGFR1, CA14, PDE2A, ITGAM, DNAJB1, SNAP25, SP8,
NACC1, CLEC3B, TXNL4B, RGS10, GHSR, NTRK2, MCHR1, SLC25A14, UBC, PDE7B, HMOX2, TRPC1, KCNK2, KCNQ3, TNC, COX5A, OTX2, SYT4, IRF6, SRPX2, ANPEP, BMP4, KCNC4, CYP19A1, QDPR,
MANF, ITPR1, NOC2L, PCNA, ACP4, MEIS2, TRPC4, CA2, HSPA8, CPA6, FGF8, CCL2, REN, NPFF, NADK, MFGE8, RICTOR, GPR6, GPER1, HCRTR1, EGR3, IAPP, DAO, PDE1A, TNFRSF1A,
CAMP, SURF1, GALR3, HTR1D, SNAP23, EFNB1, ADRB1, CCNDBP1, WFS1, GJB2, INA, ELP1, NPTX2, KCNJ12, EFNB2, ACO2, UBE2S, CPB1, SIGMAR1, RGS12, ODC1, REST, PAX2, BECN1, GALC,
PAX3, PCDH11X, GBA1, NDUFV2, STAT3, SYNDIG1L, EFNA5, NMNAT1, IREB2, BCL2L11, ZNF503, AGA, UCN2, HTN3, NRP2, DLD, KCNA6, RPS27A, SSTR3, PLXNA1, DNAAF10, ATP2B2, VAPA, PTGDS, KCNJ11,
SLC30A3, ROBO2, FABP3, CDH7, WDR45, MRGPRD, ALDH1A1, PRLH, VGF, SYN3, DTNA, PTGER4, NFE2L2, METRN, SLC40A1, AGRP, CNTFR, CREBBP, NLE1, NOG, DGKB, GPR55, FAT1, ALG1, OPA1,
PCDH11Y, PRKAR2B, GALP, ANKRD23, LGALS4, DDIT3, CREM, SORT1, PICK1, EFNA2, ABCC8, GRPR, PLA2G6, DRD5, F2, UBB, DISC1, CRYAB, VEGFA, PNMA2, MBD1, HPRT1, RGS11, PCDH10, GJB6,
GJA1, FKBP5, NPY2R, DLX5, CDH19, DARS1, FUS, CD68, CALCRL, GNAL, PDE5A, TMPRSS3, ACO1, SGK1, VIPR1, RUNX3, NTSR2, PER1, SV2C, EGR4, NPB, HEXA, HDAC2, LHX5, MARCKS,
GRN, PGLYRP3, YWHAQ, DNMT1, ERBB3, GPR176, CNP, SIM1, SEPTIN5, IL1RN, CARD17P, NQO1, ATXN2, ATF4, SP6, KCNAB1, NEUROD4, IL31RA, MYCN, PHOX2B, HAP1, NDUFA1, FOXG1, ADK, SYN2,
UCP2, TAT, INSR, DRG2, CASK, SOX2, EFNB3, TFAM, PAM, DYRK1A, NAPEPLD, OGDH, OGG1, LRP5, KCNJ4, KCNC2, ZDHHC17, CCR2, RAB3A, LINGO1, AKR1B1, HSP90AA1, CACNA1C, SSTR4, AANAT,
AP1M2, ASPNAT, CSN3, DAGLA, KEL, PRKG1, ALLC, SIRT1, DLX1, KARS1, RGS8, DBI, KCNJ6, HPCA, LHX9, HTR5A, NTRK1, SEMA3F, TADA3, STX8, CGA, ANK3, ADCYAP1R1, AP2M1, LATS1,
TNFRSF1B, MGP, CHRM3, CPB2, PPP1CA, HK1, GLUD1, FGFR2, DPYSL5, DPYSL3, BACE1, NDUFV1, EFNA4, ITPR3, TNR, GHRH, CTBP2, PSMA2, SCN2A, STRN4, CNOT1, AGT, TAC3, CALCB, ATPSCKMT,
VPS35, C9orf72, GPR52, TYRO3, VSX1, EPHA5, CSN1S1, CDH20, PRG4, ARHGEF9, RUNX1, EDNRA, G6PD, TRPM3, SYT2, ENO1, MAP1A, NPAT, EIF6, F2RL1, RORB, NAV1, CDH6, CXCL12, SLC38A1,
ATOH1, PPP2CA, FXN, SPTA1, NMB, AIMP2, UBE3A, GNG2, HSPA5, FOXN4, CD44, OR13H1, PSAP, ATP1A3, SEMA3C, PNMA1, NPPC, SLC35D3, ST8SIA2, TGFB2, KCNJ2, KCTD16, CCDC167, PCDH1, ASB12,
MAP4K4, XK, CBLN1, NTNG2, FUT4, GPR155, PDE7A, RGS17, TPP1, MDH1, SOCS2, LARS1, HTRA2, FEM1C, PPP1CC, P2RY2, GNS, NLGN1, SERPINE2, FOXS1, XPA, SEMA6A, CACNA1G, STK25, TXN,
HRH2, PDE4D, PRSS3, JPH3, NTRK3, CAV2, GLP1R, SNN, SLC19A3, SLC17A5, KCNJ8, BTBD9, MGLL, TAC4, CUX2, GUSB, RHEB, RASGRF2, CA3, SIRT2, PTPRZ1, OPRD1, TGFB3, RBPMS, NCALD,
OTP, MSRA, HEXB, CBLN2, SLC6A7, SYT17, TJP1, NPY5R, ALDH5A1, STX1B, PLXND1, JAK2, QRFP, RYR1, LXN, CRHBP, NLGN3, CSAD, RLBP1, GFRA2, PAH, LMO3, NUMBL, CSTB, TAF1L,
PCDH7, SULT4A1, DUSP1, SLC2A1, KCNIP1, NCAN, CACNA1A, PDE8B, DRGX, CD4, EPHB2, SYT11, PCDH18, DNAJC13, IDH3B, CERKL, PLXNA4, TUBGCP5, WARS1, LHX2, CYP2E1, ST8SIA4, EYA1, IL1A, KCNK13,
KCNK12, AVPR1B, RIN1, NR4A3, CX3CR1, NPBWR2, MFN1, VAMP2, SULT2B1, SLC30A7, HTR7, ELANE, TRANK1, RGS9BP, BCAM, PDE4B, STK38, VPS72, SV2B, NPC1, ADO, PPP1R1A, ELL, DAGLB, ADM,
JUND, PHEX, NFKBIA, KCNJ9, CASP2, TLR4, STAU1, DBN1, SEMA3E, MDH2, DLG3, KIF1A, SLC7A11, XIAP, HAAO, RORA, DNM1L, MRAP, MMP2, RD3, PPP3CC, ARSA, HIF1A, RGS14, SLC22A3,
SCG5, GFRA3, PTDSS2, GNG7, MYO5A, FKBP1A, CRYGD, CYP2D6, PPP1R12A, CABIN1, CRYZ, AGAP1, ADRA1B, LHX8, NMS, EPHA7, ADRA1D, SYT7, GOT2, FBXO17, IDH3G, SIX3, MAZ, ECI1, KCNQ4,
DCTN1, TFIP11, PLPP6, PROK2, SLC1A6, PDE1C, PPP1CB, NPAS4, FAM161A, MTR, BTNL2, CLU, SYCN, ADRB2, SYNGR3, DAG1, NUCKS1, EHMT1, MIEF1, SLC1A7, SERPINA2, FGF13, ATP7A, TNFRSF21, SYNPR,
PTGS1, CLRN1, PDHA1, EBF1, HOXB8, MMAA, EHHADH, CBLN4, SRRM1, FLT1, IDH3A, PCLO, PPP3CA, MAGEE2, AKR7A2, SLITRK1, BCL11B, LAMB2, INSRR, PCSK1N, NTM, FZD1, ICAM1, RND1, PPP5C,
KCNJ5, TNFRSF19, MYRF, HDAC5, ZNF326, SLC9D1, ADPRHL1, GPR101, ANXA5, PDE3A, H4C3, H4C2, H4C1, H4C6, H4C5, H4C4, H4C12, H4C11, H4C9, H4C8, MPO, H4C15, H4C14, NRN1, H4C13,
H4C16, RBX1, SEMG1, GRK2, RPL10A, HDAC4, FOSL1, DSE, GNAZ, TECR, MMEL1, TBC1D24, ZNF804A, MCM8, DMD, NPEPPS, AVPR2, EPOR, NAA10, ANKRD2, NR4A1, KCNJ3, TBX1, F2R, SPA17,
CPLX2, NFKBIZ, SNPH, GSX1, NEDD4, PPP6C, WNT1, MC3R, GLRA3, RGS6, GAN, ATF6, PDE9A, KYAT1, MAP3K13, ABCE1, RYR3, RAX2, CNRIP1, MPZ, GRM6, PTF1A, RANBP3, COX4I1, NLN,
TRPC6, MDK, PHLPP1, EFNA3, IL2, HSPA1A, TCHH, NMU, PPP2CB, CEACAM6, SRGAP2, NNMT, CIZ1, IGLL5, RB1, OR52L1, OR2J3, OR2J4P, SLC25A19, CINP, CTSB, NOX3, NINJ1, RPS6KB1, SYT10,
NFASC, HCRTR2, FGF5, NFATC4, SPR, SKOR1, PTBP1, NRXN1, TSHZ2, VDAC1, FST, CAMK4, APEH, PPEF1, DNM1, BDKRB1, NDUFAF2, ALK, ZNF227, RRS1, CAV1, IDH2, BDH2, RGPD3, DICER1,
CDKL2, PIRT, RANBP2, RAC1, GOT1, MAPK9, UBA52, MAP3K12, CHD4, GLTP, MOB4, RDX, PGR, PSMC6, AMT, PPP1R15A, SNAPIN, OCLN, QPRT, CYP2D7, CEND1, KDR, PPP3CB, NEDD4L, RGS19,
BHLHE22, XPNPEP1, SCTR, PCDH8, VCAN, CADM1, RIPK4, SGPL1, LOX, HEPH, NMNAT2, TPM1, PRLR, CRY1, PMP22, TBC1D22A, KIF2A, CRMP1, POLR3A, RAC3, GIGYF2, ARX, GADD45A, PCDHA7, ERVW-1,
SARS1, CDO1, NBPF1, CARF, CHKA, TTR, TMPRSS4, PMCH, TNS1, XBP1, ATOX1, CHRM5, MAP6, AVIL, ARVCF, MYEF2, EGFR, AMPH, MAPK1, ENTPD5, GLRA2, GTF2IRD1, TXNDC9, CHRNB3, CXCR4,
ABCB1, FBXO3, BLVRA, BTBD10, EN2, FOXA2, HAND1, PRKG2, PER3, CLIP1, MIR137, PTPRF, RFX5, LGALS1, DDO, SCN4A, PDXK, SCRT1, SIK1, STAT1, TOMM40, HCAR1, LHX3, CDC42, ADAMTS2,
WDR41, UAP1, MTERF4, CLDN5, NPFFR2, FGFR3, CX3CL1, SPP1, DEAF1, DCC, PRKCA, GLRA1, FLNA, STOML1, PPIF, ADORA3, PRDX6, OTX1, FOSL2, CHM, SLC8A2, IL1R1, FGA, GRM3, UBQLN1,
CTSA, EIF2S1, KCNIP4, TLK2, BLOC1S6, KCNB2, SLC6A6, ATG7, MOG, NPFFR1, HRAS, BOC, FEV, SLC8A1, OR2L13, PGK1, SIX1, PROX1, MLN, MYLK, PDE6B, MSN, ACD, PDSS1, MFN2,
PJVK, CD34, EPO, STRIP2, SLITRK6, XPR1, PYGB, NEUROD2, FOLH1, NAA50, PYGL, MEF2D, ABHD11, SERPINF1, DGKI, ACKR5, BCAN, TFAP2D, PRKAR1A, RGS5, CA5B, DSTN, STMN1, CNTNAP1, PYGM,
MYOC, PSEN2, A1BG, ALOX5, RRN3, CPD, FBXO7, SPRR1A, KIF1B, SYT9, TRHDE, DCUN1D2, CD177, ATP6V1F, NFIC, NFIX, TNFSF10, NEU3, BIRC5, LIMK1, APLP2, PPM1F, MYC, NCSTN, CDKN1A,
ST8SIA1, KLHL29, MCRIP2, ZMYM5, SMPD2, MIR9-1HG, GDAP1L1, PNPLA6, GRIK3, MYBL2, ID2, ARPC5L, ADAM10, ACY3, TNIP1, IFT57, MDM2, RAB6A, HSP90B1, RCOR1, PXN, ELAVL4, NEU4, DHRS4L1, PCSK1,
DOCK11, CNTN5, WDR35, UGCG, CC2D1B, NCK1, RESP18, BNIP3, FURIN, ELAVL2, SRGAP3, SLC25A27, PCBP3, EPHA8, TMEM132A, MPHOSPH10, SNX3, MICAL3, LCMT1, DDX1, PPM1E, HOXD1, HOXD8, DLK1, IGFBP2,
CASP7, CCND1, GCLC, LDB2, B3GNT3, SHF, HDHD5, MIR10A, MN1, SERPINA4, NRSN2, B4GALNT1, FAHD1, CHD3, TGM2, IGF2, FRMD7, CAMKK2, GAS7, GRK3, IGLV2-11, GPRIN2, SP1, PCSK2, VSNL1,
CRELD2, HOXD4, INSM1, FAM162A, HNRNPK, GUK1, PACRG, HHAT, APH1A, SLC39A12, NEUROD6, CASP4, HK2, STIP1, POLE2, KLHDC10, NDUFS1, PPME1, C19orf48P, NELL2, HDAC6, DUSP26, GPRIN1, SLC6A17, RBSN,
NAALADL1, CDK2, RACK1, BIRC2, SPOCK1, CYP46A1, CLMN, TIAM2, PSMB5, TRIM67, HNRNPC, CC2D1A, CDK20, CAPS, TRAPPC3, DOCK6, KIF5B, TTL, NPAS1, PFDN5, ATG5, RARB, TTLL7, CYLD, ADRA1A,
RARS1, ALG12, PANX1, NENF, L2HGDH, PLCB1, RBL2, HNRNPF, TRPM2, ZSCAN1, DOK6, LIFR, VMA22, MBD2, FAN1, TP53INP1, LDB3, CASP10, DLGAP1, OPTN, HOXC6, DIABLO, SPTBN2, NKX6-2, PTGIR,
GRB2, SYNGR1, ERN1, RNF19A, PCGF1, NRDC, CSPP1, UNC13A, TUBGCP2, SGSM1, SPC25, PRND, MGAT5B, GTF2F2, BNIP2, SQSTM1, NEU1, S100A6, CABP7, SEC24D, RETREG3, SHC1, CDK1, CDKN1B, MLNR,
CHAC1, MFSD12, SMOX, MTMR7, YY1, NT5C1A, AHI1, MMP10, GPR82, ARPC5, DFFA, MZF1, CCNB1, EXOC6B, H2BC12, ST8SIA3, MCF2, H2AX, RTN1, GDAP1, PCBP1, ADRB3, PPT1, CSTF3, IGFBP6,
RGMB, CALR, ARHGEF28, CA11, HPCAL1, SNX12, GPR132, IGF1R, MIA2, ZACN, MTMR9, UNC5A, PVR, ACAT2, IFNA1, KLHL2, ABTB3, CACNA1I, HOXC8, PRAF2, KIFAP3, BBS2, APLP1, KLF14, ETS2,
ATRN, ALS2, SCN7A, KCNAB3, NSMCE3, TLE1, CD248, HIP1, BACE2, MAPK8IP3, SEMA4F, DOK4, RAB3B, IDE, LYPLA1, ANTXR1, NDUFA9, TSC2, CNTN6, SPATA21, LRPAP1, RAP2B, ETV4, PRDX1, MIR93,
NRF1, B4GALNT3, ERG, POR, PROM1, ZNF25, NDUFV3, B3GNT4, PPP2R5D, GRIK5, LZTFL1, CRABP2, MGAT3, PLEKHG2, HOXD9, GGA3, RAB3IP, JPT2, CYTH2, SKA3, GRIK2, HDAC8, SNRPB, RIMS1, PDC,
SGSM2, EIF2AK2, EEF2, RANBP9, NDN, TIAM1, HNRNPDL, TOP2B, DHCR24, ABCA2, ARL15, IGKV3-20, GPRIN3, MEIS1, NCDN, ADAP1, PSD, HDAC1, DHCR7, FKBP8, SCAMP2, ABHD14A, SMN2, EPHB6, RACGAP1,
PHLDA1, ARF6, CLN3, TRIM47, RAB8A, DNAJA3, STK11, SRSF1, PGLS, SYBU, ETS1, SDHB, NRXN3, BBC3, POLR3B, NMD3, MBTPS1, PFDN2, MT3, TWNK, MBOAT7, NHLRC1, CAMK2N2, DLAT, MIR107,
SLC8B1, GSKIP, TCF20, MRPS22, EEF1A1P6, TIGAR, GPR171, UGT8, KLF9, IGHV3-30, ALG13, ATF1, ARHGAP32, GLG1, ZMYND19, PRICKLE2, IMPA2, RAP1GAP2, SLC8A3, SIVA1, ACSBG1, FASLG, TTLL1, MAP3K5, CDKN3,
MTX3, HOXC9, NHLH2, TGIF2, SYVN1, GNAS, ENPP2, REXO2, GSTP1, SLIRP, GPRASP2, ARL4D, ADAM17, SKP2, RUNDC3A, ELAVL1, TSPOAP1, GMEB1, MEGF8, CPEB2, EIF4EBP1, SP3, MARCHF5, YY1AP1, GALNT9,
URGCP, SPHK1, SPTAN1, LGALS3, GPR21, YJU2B, PCDHB1, CUL1, NT5C, EWSR1, KRT79, CHCHD4, TSNAX, ASMT, RNPEP, MLLT1, PIAS2, TGM1, ANO3, GAREM1, TMEFF1, INPP5K, PRIMA1, DRAM1, FADD,
UBR7, INTU, SF3A2, LIMK2, HIPK2, CYP26A1, CHPF, XAB2, ARHGEF18, SCLT1, EPHA3, IRS2, STMN4, HIGD1A, GNAT1, VPS41, RNASEL, MAP2K1, ERN2, TRIM16, IVD, UBE3C, CAPN2, TRAPPC9, CPSF4,
SAR1A, CD46, CALN1, SYNPO2, CLK3, CAMTA1, SYNGR2, ST6GALNAC4, KCNJ16, SLC27A2, ATF2, SH3KBP1, DHRS3, PAGE5, CDK7, SNED1, RARA, TRIM17, PEG3, GLRX, AKAP7, CHRNA5, MTX2, DHRS4, NGEF,
RREB1, ADGRL3, PLK1, FBXL2, RPS3, CARD16, SPAST, IRF3, ZMYND10, ADM2, VOPP1, RAB15, ZPR1, TMSB10, CELF3, WEE1, PBX3, CCL1, APBB1, RAMP2, KEAP1, HMGA1, GNAT2, QRFPR, TIMP2
